ZNF236 (zinc finger protein 236)
Homo sapiens, ChEA3 tissue library, heart

Content: genes co-expressed with the factor in samples of this tissue

Co-expressed genes (300):
ANKRD17, SYNRG, ZNF557, NOL9, PAXIP1, SETD2, ZNF426, PRDM15, ZNF407, CHD6, SCAF8, HTT, CSPP1, ZFYVE26, HUWE1, NIPBL, RAD54L2, EMSY, DNAJC16, UBN2, UBR5, RUFY2, ARID2, ZNF445, ZNF460,
RTTN, ATP6V0A2, KANSL1, TNKS, MDM4, CYB5R5, TNRC6B, OXNAD1, RP11-449H3.3, MAP3K4, ZNF621, TLK2, LATS1, ATAD2B, KMT2A, GATAD2B, UTP20, ZNF562, RAPGEF6, GON4L, ZNF318, MBD5, WDFY2, MTOR, TJP1,
CEP350, SENP5, PIK3C3, HELB, SLC60A2, B3GALNT2, ZNF451, ZNF780A, HIVEP1, WDFY3, HIPK1, ANGEL2, QSER1, MCM9, FARP2, MRPL42, CHD8, TRAPPC2, ZNF430, OTULIN, SP1, MTRFR, DCAF1, ZSCAN25, SLX4IP,
NUP155, BTBD7, ZNF782, GIGYF2, RBBP5, MSL2, RNFT2, ZNF234, ZBED6, RREB1, AGO3, ZNF101, EBLN2, MTPAP, MRTFB, CEP43, MPHOSPH9, ASH1L, DCLRE1C, ZNF623, ZKSCAN3, NUP153, POFUT3, NUP98, ERC1,
DICER1, ZNF250, KATNAL2, RFFL, PDS5B, AHCTF1, ECD, NCOA6, MED13L, REST, GDAP2, TNRC6C, PUM1, UGT1A1, MCM8, RP11-216N14.7, HACE1, RBM26, UBE4A, GEMIN5, ZNF507, ZNF708, PARP11, SPICE1, MED17,
RBSN, ZNF587, FAM193A, TTC28, USP45, MED1, DNAJB7, LEMD3, TBC1D31, THRAP3, BDP1, CENPC, RNF168, MAK, SMYD4, MAPKAPK5, RP11-176H8.1, TCEANC2, ERCC6L2, TRAPPC10, DEPDC5, TMPPE, RELCH, TBC1D5, ZNF7,
TUT4, RNF111, ZNF714, BAZ1B, BRAF, NCBP1, RP1L1, POMK, ZNF660, HNRNPA1P54, ZNF462, CTCFL, CHD2, SPG11, PHF12, KIN, DYRK1A, PRR14L, CDK13, ZNF431, ANKAR, C4BPB, MEIOC, AFF1, AKR1B15,
ITPR1, SPATA6L, MYO9A, BIRC6, VCPIP1, SLC35D1, SMAD2, MSH3, CNTRL, CCDC30, DENND4C, PLCB1, TAF2, SENP1, MAGI3, SIN3A, KLRD1, TMED8, EPC1, AL023806.1, ATXN2, NCOR1, BLTP3B, R3HDM1, RP11-274B21.1,
RBM28, RFX7, GNL3L, ARFGEF2, MYCBP2, ZNF543, ZNF85, NR2C2, SECISBP2, SEC24B, CEP89, DDHD1, AGO1, MED13, ZNF852, NHSL2, MED12, SPEN, PRSS48, LIN54, ODCP, PRPF8, GPALPP1, PDZD8, TIAM2,
POLR3B, RNF152, ZNF746, CNOT1, WAPL, KMT2C, NCBP3, RBM33, EMC3-AS1, NF1, MKLN1, RBM41, PSMD10P1, UBR2, CDK5RAP2, AC079807.3, TNRC6A, PABPC1P11, BPTF, SPTAN1, RP11-169L17.3, ZZEF1, TRMT10B, CCDC122, ZSCAN22,
ERVW-1, ETV3, SRFBP1, LUZP1, ZNF207, AKR7L, CDKAL1, UTRN, BRD10, ZFP82, CELF1, MAGI1, ATF7IP, INVS, ZNF552, ICE1, ZNF652, ICE2, ZNF134, PHLPP2, INO80D, INTS2, PRRC2C, ZBTB8B, USP8,
DMTF1, BTBD18, RBL1, PTPN14, PACRGL, MLLT10, JMJD1C, ZNF571, MAGEB10, HSPD1P11, ARHGAP32, CHAF1B, INPP4A, KDM5A, MSH5, PLXNC1, KIAA0825, ZNF792, S100PBP, ITK, ZNF333, XRCC2, ZNF510, GK5, DDX6
